Organism: Danio rerio
Source: FishEnrichr library Phenotype GeneRIF
Set type: genes linked to the term through PubMed papers that mention both

Genes (13):
shha, gpc4, wnt9a, wnt5b, frzb, scfd1, ihha, ptk2ab, hmgcs1, gli1, wls, 192346, kif5ba

Set: chondroblast
